JKAMP
Homo sapiens, miEAA, NPInter mature

microRNAs (46):
hsa-miR-106a-3p hsa-miR-106b-3p hsa-miR-1208 hsa-miR-122-3p hsa-miR-1288-3p hsa-miR-142-3p hsa-miR-146b-3p hsa-miR-154-3p hsa-miR-155-3p hsa-miR-18a-3p hsa-miR-18b-5p hsa-miR-19b-1-5p hsa-miR-20b-3p hsa-miR-22-3p hsa-miR-302a-3p hsa-miR-302b-3p hsa-miR-302d-3p hsa-miR-302e hsa-miR-3163 hsa-miR-3169 hsa-miR-33a-3p hsa-miR-33b-3p hsa-miR-369-3p hsa-miR-372-3p hsa-miR-373-3p
hsa-miR-374c-5p hsa-miR-382-5p hsa-miR-4252 hsa-miR-4275 hsa-miR-4735-5p hsa-miR-487a-3p hsa-miR-494-3p hsa-miR-495-3p hsa-miR-509-3-5p hsa-miR-509-3p hsa-miR-519d-3p hsa-miR-520a-5p hsa-miR-520b-3p hsa-miR-520c-3p hsa-miR-520d-5p hsa-miR-520e-3p hsa-miR-526b-3p hsa-miR-5590-3p hsa-miR-655-3p hsa-miR-9-3p hsa-miR-93-3p
